ARHGEF11 (Homo sapiens): relations recorded in MSigDB transcription factor motif sets

ARHGEF11 has its expression controlled by FOXM1; MAFG; NKX2-1.